# protein transport into membrane raft (GO:0032596)

Organism: Homo sapiens
Source: miEAA, GO Annotations indirect mature

microRNAs (1):
- hsa-miR-484
